Organism: Homo sapiens
Source: GTRD 20.06
Method: at least one ChIP-seq meta-cluster of the factor in the promoter, -1000 to +100 bp from the transcription start site

Bound genes (967):
7SK, AAMP, ABCA17P, ABCA3, ABCC3, ABCF3, ABHD5, AC004917.1, AC005154.3, AC005523.1, AC007014.2, AC007029.1, AC008760.2, AC009133.4, AC009139.1, AC010654.1, AC012065.1, AC012506.2, AC013403.2, AC016590.3, AC023509.3, AC026691.1, AC063976.1, AC068831.6, AC073333.1,
AC087190.2, AC091173.1, AC093503.1, AC099811.5, AC100830.2, AC103724.3, AC119677.1, AC125494.1, AC126177.8, AC126696.1, AC127002.2, AC242426.2, AC242426.3, AC243967.3, ACIN1, ACP2, ACSL6, ACSM3, ACTB, ACTG1, ACVR1B, ADAM15, ADAM9, ADD1, ADGB,
ADGRB3, ADNP, ADORA3, AF241728.1, AGER, AGL, AGPS, AGPS-DT, AHCYL2, AHI1, AHNAK, AIMP2, AKR1E2, AL109945.1, AL133467.2, AL137856.1, AL161668.1, AL356488.2, AL365436.2, AL392086.1, AL583856.2, AL590385.1, AL672277.1, ALG6, ALKBH7,
ALKBH8, ALPK1, AMBRA1, AMMECR1, ANKRD17, ANKRD42, ANKRD65, ANKS6, ANKZF1, ANO10, ANO4, ANO7, ANP32A, ANXA11, AP001267.4, AP2A2, AP2S1, AP3M2, APAF1, APBB1, APH1B, APP, ARAP1, ARHGAP24, ARHGAP25,
ARHGDIA, ARHGEF12, ARID4A, ARL14EPL, ARL4A, ARMH4, ARPC2, ARPC5, ARRDC3, ASAP3, ASIC4, ATF3, ATF7IP2, ATG9A, ATP2B4, ATP5F1D, ATP5MC1, ATP6V0A1, B3GNT5, BABAM1, BANCR, BANP, BARHL1, BCAT1, BCL7C,
BIN1, BIRC5, BLOC1S4, BLTP2, BMAL1, BOD1, BRD2, BRWD1, BSX, C10orf95-AS1, C12orf43, C16orf95, C17orf58, C19orf38, C19orf44, C1orf159, C1orf174, C1orf74, C2CD2L, C2CD3, C2CD5, C3AR1, C3orf86P, C6orf62, CABIN1,
CACTIN, CALB1, CALCOCO1, CALM3, CALR3, CAMKK2, CAMTA1, CAND1, CAPN15, CARD8, CARD8-AS1, CASK, CASS4, CBX4, CCAR1, CCDC124, CCDC137, CCDC137P1, CCDC159, CCDC174, CCDC25, CCDC88A, CCNL1, CCT3, CCT6B,
CCZ1P1, CD24, CDC40, CDCA3, CDH23, CDK5RAP2, CDYL, CEP131, CEP290, CEPT1, CFAP99, CFL1, CHCHD2, CHCHD2P1, CHD2, CHMP3, CHMP4B, CHST10, CLASP1, CLDN14-AS1, CLEC16A, CLP1, CLPB, CLPX, CLSTN1,
CLTC, CMTM3, CNOT10, COG3, COMMD5, COX7C, COXFA4, CP, CPEB2, CPEB2-DT, CPNE2, CREM, CRPPA-AS1, CRTC2, CRYBG2, CSTF3, CSTF3-DT, CTB-30L5.1, CTTN, CTTNBP2, CUL5, CWC22, CXCL2, CXXC1, CYB5R4,
CYP2R1, DCTN2, DDX17, DDX23, DDX3X, DFFA, DGCR8, DHX40, DHX58, DIXDC1, DNAAF5, DNAJB2, DNHD1, DOCK7, DPAGT1, DPY19L4, DRAM2, DRC4, DSTYK, DYNC1I2, EBAG9, EBF1, EEF2K, EGFLAM, EIF3B,
ENAM, ENSG00000124224, ENSG00000163156, ENSG00000164616, ENSG00000169084, ENSG00000198948, ENSG00000202360, ENSG00000213888, ENSG00000214533, ENSG00000215156, ENSG00000215158, ENSG00000217643, ENSG00000218027, ENSG00000225513, ENSG00000225670, ENSG00000226945, ENSG00000228791, ENSG00000229947, ENSG00000230910, ENSG00000231196, ENSG00000232332, ENSG00000232947, ENSG00000233396, ENSG00000233825, ENSG00000235035,
ENSG00000235201, ENSG00000235494, ENSG00000235945, ENSG00000236153, ENSG00000236762, ENSG00000237436, ENSG00000237947, ENSG00000242324, ENSG00000243280, ENSG00000244009, ENSG00000247199, ENSG00000249406, ENSG00000250519, ENSG00000253227, ENSG00000253258, ENSG00000253887, ENSG00000253981, ENSG00000254119, ENSG00000254699, ENSG00000254979, ENSG00000255568, ENSG00000255968, ENSG00000256464, ENSG00000256843, ENSG00000257065,
ENSG00000257221, ENSG00000257896, ENSG00000259003, ENSG00000259251, ENSG00000259709, ENSG00000259712, ENSG00000259899, ENSG00000261304, ENSG00000261471, ENSG00000261575, ENSG00000264176, ENSG00000266929, ENSG00000266959, ENSG00000267001, ENSG00000267022, ENSG00000269307, ENSG00000269580, ENSG00000270607, ENSG00000271779, ENSG00000272869, ENSG00000273257, ENSG00000273734, ENSG00000277142, ENSG00000279119, ENSG00000279407,
ENSG00000279590, ENSG00000279744, ENSG00000279940, ENSG00000280035, ENSG00000281938, ENSG00000282501, ENSG00000283117, ENSG00000283142, ENSG00000283299, ENSG00000283495, EOGT, EPC1, EPC1-AS1, ERI1, ERP44, ESYT2, EVI5, EZR, FADS1, FAM131B-AS2, FAM168B, FAM170B-AS1, FARSA, FASN, FAXDC2,
FBXO15, FBXO38, FBXW11, FCGR2A, FCHSD2, FEM1A, FGGY, FKBP8, FLYWCH1, FOXN4, FZD3, GAB2, GABRB3, GALE, GALM, GAPVD1, GAREM2, GDF2, GFER, GFUS, GGT1, GHITM, GLB1, GLRA1, GNA15-DT,
GNB4, GNG4, GNL3L, GON4L, GPATCH8, GPBP1L1, GRB10, GRK6, GSPT1, GTF2H4, GTF2IRD1, GYPE, H1-9P, H4C8, HDAC6, HEMGN, HERC1, HES4, HIKESHI, HM13, HMBOX1, HMGB1, HMOX2, HMX3, HS1BP3-IT1,
HSF2BP, HSPA9, HTD2, HTR5A, IFNAR1, IFRD2, IFT20, IFTAP, IGF1R, IKBIP, IKBKB-DT, IKZF2, IL1R1, IL23A, IMPACT, ING4, INTS9, INVS, IQCN, IRF2BP2, ISG15, ISG20, ITGAL, JAM2, JMJD1C,
JOSD1, JOSD2, JSRP1, KBTBD6, KBTBD6-DT, KBTBD7, KCNAB1, KCNH6, KCNK1, KCNMB2, KCTD20, KDM7A, KDM7A-DT, KHSRP, KIAA1143, KIF15, KIF2A, KMT5A, KNL1, KNTC1, KPNB1, KPNB1-DT, KRTAP2-4, LACTB2, LARS1,
LASP1, LCOR, LEMD2, LEPROTL1, LINC00426, LINC00607, LINC00620, LINC00668, LINC00958, LINC01258, LINC01287, LINC01353, LINC01397, LINC01629, LINC01732, LINC01756, LINC01898, LINC02122, LINC02288, LINC02345, LINC02777, LINC02863, LINC02985, LINC03023, LNCATV,
LOC100128059, LOC100131080, LOC101927702, LOC101929270, LOC101929566, LOC102723831, LOC105370947, LOC105371735, LOC105372738, LOC105372832, LOC105373440, LOC105376805, LOC105379327, LOC107984948, LOC124900421, LOC124900530, LOC124901506, LOC124903372, LOC124904669, LRBA, LRP6, LRRC41, LRRC61, LSM10, LUC7L,
LYPLA1, LYSMD1, MACROH2A1, MAD2L1BP, MAG, MAK16, MAN2A2, MANEAL, MAP1LC3B2, MAPK13, MAPK8IP2, MAPKAPK5, MAPKAPK5-AS1, MARCHF2, MARS1, MASP1, MATN1-AS1, MAU2, MAZ, MCTS1, MDH1, MEF2C, MEF2C-AS1, MELK, Metazoa_SRP,
METTL3, MFAP1, MGRN1, MIER1, MILR1, MIR130AHG, MIR202HG, MIR223HG, MIR3124, MIR3649, MIR4645, MIR4729, MIR4733HG, MIR4736, MIR4766, MIR6841, MIR7-3, MIR7-3HG, MKKS, MKRN3, MLLT10, MPND, MPV17L2, MRFAP1L1, MRPL52,
MT-CO1, MT-ND3, MT-ND4, MT-ND4L, MT-RNR2, MT-TG, MT-TQ, MT-TR, MT-TV, MT-TW, MTMR4, MTMR9, MTND6P4, MTR, MUS81, MXD1, MYCL, MYH9, MYL12-AS1, MYL12B, MYO18B, MYO3B-AS1, MYO5B, NADK2, NAGLU,
NAPEPLD, NAV2, NCOA3, NCOA6, NDC1, NDUFS2, NDUFS7, NELFE, NFE2, NFE2L1, NFE2L2, NFIX, NIFKP7, NINJ2, NMRAL1, NOSIP, NOXO1, NPEPPS, NPEPPSP1, NPL, NR1H3, NR3C1, NR4A1, NSD1, NSD3,
NSMAF, NTPCR, NUMA1, NUP210, OAZ1, OIP5-AS1, OPLAH, OR8Q1P, OTUD7A, P4HB, PAFAH2, PAK1, PANK4, PATZ1, PCBP1-AS1, PCK1, PCSK6, PCSK6-AS1, PDE7A, PEDS1, PEDS1-UBE2V1, PEMT, PGP, PHB1, PHF12,
PHF8, PI16, PIPOX, PITHD1, PKD1L2, PLAU, PLAUR, PLEKHF2, PLP1, PMS2, PNISR, PNKD, PNPLA6, POLDIP3, POPDC2, PPA2, PPEF1, PPFIA4, PPM1A, PPM1E, PPP1R12C, PPP1R15A, PPP1R3E, PPP2R3B, PPP5D1P,
PPRC1, PRDM5, PRKAB2, PRKAG1, PRKCE, PRKCH, PROSER2, PRPSAP1, PRR11, PRR5, PSEN1, PSMA3-AS1, PTBP1, PTDSS2, PTK2, PUM3, PVT1, PXN, PXT1, QTRT1P1, RAB1A, RAB30, RAB30-DT, RAB4A, RAB4A-AS1,
RAB5IF, RAB7A, RABGAP1L, RABGAP1L-DT, RAD51C, RAD9B, RALGDS, RANBP10, RANGAP1, RBBP4, REXO2, RFC1, RFFL, RFX1, RHBG, RIC8B, RIN3, RIPOR3, RN7SKP116, RN7SKP192, RN7SKP235, RN7SKP91, RNA5SP52, RNA5SP60, RNA5SP89,
RNA5SP96, RNF130, RNU1-108P, RNU12, RNU4ATAC, RNU5B-1, RNU5E-1, RNU6-1216P, RNU6-1276P, RNU6-218P, RNU6-307P, RNU6-377P, RNU6-951P, RNU6ATAC32P, RPIA, RPL27, RPL8P5, RPP14, RPRD1B, RPS18P3, RRP1B, RSBN1, RUFY1, RUNX1T1, S100Z,
SACK1A, SAE1, SAMD4A, SAMD9L, SAMSN1, SAP30, SAP30-DT, SCAF1, SCAMP5, SCAND3, SCARNA2, SCG3, SCOC, SCRIB, SCRT1, SDF4, SDHAP2, SEC14L1, SEC24C, SEMA4B, SEPTIN4, SETD4, SEZ6, SF3A3, SFSWAP,
SFT2D2, SH3BGR, SH3BP5L, SH3GL1, SH3TC1, SHLD1, SIAH1, SIRPD, SKA2, SKIC2, SKIL, SLC14A1, SLC25A12, SLC25A6, SLC39A13, SLC39A3, SLC3A2, SLC48A1, SLC4A11, SLC4A2, SLC5A6, SLC67A1, SLC7A5, SLC7A5P1, SLC7A7,
SLC8B1, SLC9A1, SLK, SLMAP, SLX4IP, SMARCA4, SMARCAD1, SMARCAD1-DT, SMARCD3, SMIM13, SMO, SMPD4P1, SNAP25-AS1, SNF8, SNHG1, SNHG20, SNHG32, SNHG5, SNORD25, SNORD26, SNORD3J, SNORD48, SNX10, SNX12, SNX19,
SOSTDC1, SPI1, SPINK4, SPRR2D, SPTAN1, SPTBN4, SRD5A3-AS1, SREBF2, SRP19, SRP72P2, SRSF1, SSMEM1, ST3GAL2, ST6GALNAC4, STAP2, STARD10, STAT5B, STAU1, STAU2, STC2, STMN1, STRIP1, STX3, STX4, STXBP5-AS1,
SUGP1, SULT2B1, SUMO2, SUMO3, SUZ12, SYCN, SYNPO, SYNRG, SZRD1, TAL1, TANC1, TARBP2, TASOR2, TBL1X, TBX6, TCEA2, TCERG1, TDRKH, TDRKH-AS1, TEAD1, TEDC1, TELO2, TERF2, TEX14, TFEB,
TH2LCRR, THADA, TIMM21, TIPRL, TKT, TLR1, TLR6, TM2D2, TM9SF4, TMED1, TMEM11, TMEM11-DT, TMEM115, TMEM128, TMEM14B, TMEM161B, TMEM209, TMEM245, TMEM69, TMIGD3, TMPPE, TMTC3, TNFAIP1, TNKS, TOMM40L,
TOR1A, TP53RK, TPGS1, TPM4, TRIB3, TRIM29, TSC22D1, TSLIG1, TSNAXIP1, TSSC4, TSSK3, TTC1, TUBB2A, TUFT1, TULP2, TXNDC15, TYW2, UBA5, UBAC1, UBALD2, UBC, UBE2E2, UBE2E2-DT, UBE2E3, UBE2O,
UBE2V1P4, UBE3C, UCKL1, UFL1, UQCRH, USF1, USP10, USP31, USP33, USP9X, UTP11, VARS2, VDAC2, VGF, VILL, VPS29, VPS33B, VPS33B-DT, VPS35L, VPS37B, VPS41, VRK1, WASF1, WBP1, WBP2,
WDPCP, WDR1, WDR46, WSB1, WTAP, WWP1, WWTR1, XIST, XKR9, XYLT2, YEATS2, YIF1B, YPEL4, Y_RNA, Z93241.1, ZBTB14, ZBTB17, ZBTB38, ZC3H7A, ZCCHC7, ZCCHC8, ZFP37, ZFYVE1, ZFYVE27, ZFYVE28,
ZMYND8, ZNF217, ZNF222, ZNF224, ZNF225, ZNF225-AS1, ZNF280C, ZNF280D, ZNF337, ZNF341-AS1, ZNF350, ZNF444, ZNF460, ZNF484, ZNF649, ZSCAN31, ZYX

Factor: ZNF175 (zinc finger protein 175)
